Organism: Schizosaccharomyces pombe
Source: Gene Ontology annotations
Aspect: biological process
Evidence codes: IEA electronic annotation

Genes annotated directly: involved in, IEA (4):
- erg26 (3 beta-hydroxysteroid dehydrogenase/delta 5-to-4-isomerase)
- erg27 (3-keto sterol reductase)
- erg6 (sterol 24-C-methyltransferase Erg6)
- erg7 (lanosterol synthase Erg7)

Further genes annotated to more specific terms (22):
- cbr1 (cytochrome b5 reductase)
- ccr1 (NADPH--hemoprotein reductase)
- cyb502 (cytochrome b5)
- dap1 (cytochrome P450 regulator Dap1)
- erg1 (squalene monooxygenase Erg1)
- erg10 (acetyl-CoA C-acetyltransferase Erg10)
- erg11 (sterol 14-demethylase)
- erg12 (mevalonate kinase Erg12)
- erg2 (C-8 sterol isomerase Erg2)
- erg24 (C-14 sterol reductase Erg24)
- erg25 (C-4 methylsterol oxidase)
- erg28 (Erg28 protein)
- erg31 (C-5 sterol desaturase Erg31)
- erg32 (C-5 sterol desaturase Erg32)
- erg4 (C-24(28) sterol reductase Erg4)
- erg5 (C-22 sterol desaturase Erg5)
- erg8 (phosphomevalonate kinase)
- erg9 (squalene synthase Erg9)
- hcs1 (3-hydroxy-3-methylglutaryl-CoA synthase)
- hmg1 (3-hydroxy-3-methylglutaryl-CoA reductase Hmg1)
- ins1 (INSIG domain protein)
- oca8 (cytochrome b5)

GO term: steroid biosynthetic process
The chemical reactions and pathways resulting in the formation of steroids, compounds with a 1,2,cyclopentanoperhydrophenanthrene nucleus; includes de novo formation and steroid interconversion by modification.
Identifier: GO:0006694
Synonyms: steroid anabolism; steroid biosynthesis; steroid formation; steroid synthesis; steroidogenesis
Parent terms: is a steroid metabolic process; is a lipid biosynthetic process
Child terms with annotated genes: sterol biosynthetic process (26); phytosteroid biosynthetic process (26)
